microRNA set: Arpp19
Species: Mus musculus
Database: miEAA, miRTarBase mature

microRNAs (4):
mmu-let-7b-5p, mmu-miR-7b-5p, mmu-miR-26a-5p, mmu-miR-30e-5p
